Transcription factor: REPIN1 (replication initiator 1)
Species: Homo sapiens
Database: ChEA3 tissue library, prostate
Content: genes co-expressed with the factor in samples of this tissue

Co-expressed genes (300):
PODXL2 SLC25A10 TTLL12 PAK4 ATP6V0E2 YIF1B MMP15 PNMA6A PYCR1 MAGEA3 ABCD1 ZBTB42 HNRNPL ALOX15 MESP2 MAGEA6 ADCK2 PEX5 FASTK FADS2 PCCB SEC61A1 CYB561 AP1S1 FZD9
MID1IP1 CSAG1 MAGEF1 GAMT MDH2 MEPCE SLC25A11 POLD2 CHCHD10 PRDX2 MAGEA2 CCDC106 PNMA3 PIERCE1 ETV2 ACY1 ACO2 SMIM45 GCAT CBS CLDND2 RTL6 COL26A1 MAGEA2B ECH1
DLL3 F12 ZNF511 CCAR2 ECHS1 RCC1L DDT THEM6 OXLD1 SMKR1 ADGRL1 CLUH WNT10B SLC39A3 TLE6 ISOC2 MAGEA12 MPP2 AP002414.1 ZBTB45 PTPA PPFIA3 MLLT1 PDXP FARSA
CBX2 GAS2L1 SMARCD2 ANTKMT ABCB6 FAM174C NEIL2 NDUFB4 GSR CYREN OGDH MAZ EEFSEC RBM15B SLC43A1 NLRX1 ABCF3 PFKM BHLHA15 ATP5MF-PTCD1 POLR3H NUDT8 CSAG3 PNMA6B GSC
EEF1A2 EID1 ELAVL1 FOXRED2 SYNE4 HDHD5 FECH PACSIN1 HOXC13 ACAD9 LRP3 DGKQ GPI AP1M2 MB RUVBL1 EN2 TPRN AIFM1 EIF4H FMC1-LUC7L2 CDK5 NUP210 CBX6 HBQ1
PNPO NXPH4 EPHX1 CBX8 GRIN2C PRR7 EIF4G1 NIPSNAP1 UBB GRK1 ZNF232 HSD17B1P1 PRPS1 AIMP2 PDX1 ALDH18A1 U2AF2 SNAPC2 MCAT RPA1 RMDN3 CCDC177 SHMT1 ABCC6P2 NDUFB10
NALF2 UQCRFS1 ATP13A1 RPN1 AIF1L MLX SLC39A8 RPL22L1 MRPL57 MPDU1 ACOT2 TNPO2 TUT1 HMBS PEX16 TAFA4 MTCH2 MRPL41 MLST8 COPG1 TNFSF13 LONP1 YWHAG PCYT2 PIK3R2
FOXRED1 YWHAE RTN4RL2 ALDH1B1 ATP5F1B EIF4A1 TRAF4 MLF2 NR2F6 SND1 KLK15 IFNL3P1 STK32C SOX8 MAGEA1 DUSP9 POLRMTP1 RNF208 MCRIP2 LHX2 USP5 VARS1 TRAP1 ETFA CBY3
JPT1 RP11-496I2.5 UFSP1 LDHD PTGES2 TBCD C1QBP FBXW9 FRAT2 HNRNPF CEBPA ACLY MRPL49 CKB CLPP TKFC PRMT6 PRDM12 MRPL12 DIRAS1 TMEM106C HOXC12 EFNA2 ALKBH5 CHERP
RGS9BP TRIM28 MIF SLC27A2 TMX2 GCHFR RP5-1028K7.3 ATP4B SGTA MRPL38 CBX3 NT5C3B ARF3 SEPTIN3 AHCY KLHDC3 LRFN1 CS EPOP ECHDC3 COQ8A IL17D PSMD3 BRME1 RP11-266L9.4
WDR88 SNRPN ARHGEF26 DOLK MOSPD3 POR NELFCD DDX28 CDIP1 MRPL37 POLDIP3 ADAT3 RP11-146E13.5 HPR COX5A ARF5 CPT1A SREBF1 UBL4A LAGE3 TAB1 HSD17B8 SF3A1 DLD DDX49
SCAND1 MRPS27 LARS2 EIF3B R3HCC1 C19orf73 SAPCD2 EIF2AK1 STXBP5L NXF2B PRPF19 GRINA RPS19BP1 GTF3A CSAG4 TXN2 SURF1 THAP8 HIRA PAGR1 HINT2 PIK3R4 DOLPP1 ELL3 ASNSP1
